Pericyte, Salivary gland
Homo sapiens, CellMarker 2.0

Cell Ontology: CL:0000669
Papers: DIAPH1 Variants in Non-East Asian Patients With Sporadic Moyamoya Disease. JAMA neurology 2021 (PMID 34125151)
Tissue: Salivary gland
Condition: normal

Marker genes (2):
- PDGFRB (platelet derived growth factor receptor beta): experiment (PMID 34125151)
- CSPG4 (chondroitin sulfate proteoglycan 4): experiment (PMID 34125151)
